Organism: Homo sapiens
Source: Rat Genome Database disease ontology annotations
Evidence codes: EXP inferred from experiment; IAGP association of genotype and phenotype

Genes annotated directly (1):
- PTDSS1 (phosphatidylserine synthase 1): EXP from CTD PMID:24241535; IAGP from ClinVar; IAGP from OMIM; 4 more

Disease: Lenz-Majewski hyperostotic dwarfism
A syndrome characterized by intellectual disability, sclerosing bone dysplasia, distinct craniofacial, dental, cutaneous and distal-limb anomalies that has material basis in heterozygous mutation in the PTDSS1 gene on chromosome 8q22.1.
Identifier: DOID:0111507
Synonyms: delayed closure of fontanel, proximal symphalangism, prominent cutaneous veins,mental retardation, and progressive skeletal sclerosis; Lenz-Majewski hyperostosis syndrome; Lenz-Majewski syndrome; LMHD; multiple congenital anomalies, mental retardation, and progressive skeletal sclerosis; PTDSS1-RELATED CONDITION
Parent terms: is a autosomal dominant disease; is a bone development disease; is a intellectual disability; is a syndrome; is a Multiple Abnormalities
